Compound: PD233706
Species: Homo sapiens
Database: Probes & Drugs

Targets (6):
- CYP2C19 (cytochrome P450 family 2 subfamily C member 19): biochemical pActivity 5.3
- MEN1 (menin 1): biochemical pActivity 5.0
- CYP2C9 (cytochrome P450 family 2 subfamily C member 9): biochemical pActivity 5.35
- CYP3A4 (cytochrome P450 family 3 subfamily A member 4): biochemical pActivity 4.9
- KMT2A (lysine methyltransferase 2A): biochemical pActivity 5.0
- ALDH1A1 (aldehyde dehydrogenase 1 family member A1): biochemical pActivity 4.45
